# PODXL2

Organism: Homo sapiens
Source: miEAA, miRTarBase mature

microRNAs (2):
hsa-miR-335-5p hsa-miR-615-3p
